Organism: Drosophila melanogaster
Source: Gene Ontology annotations
Aspect: molecular function
Evidence codes: IDA direct assay

Genes annotated directly (1):
- G9a (G9a): enables, IDA PMID:16963494

Further genes annotated to more specific terms (6):
Smyd5 CG33230 Art1 HemK2 Set8 Hmt4-20

GO term: histone H4 methyltransferase activity
Catalysis of the reaction: Catalysis of the reaction: S-adenosyl-L-methionine + a histone H4 = S-adenosyl-L-homocysteine + a methylated histone H4. Histone methylation generally occurs on either an arginine or a lysine residue.
Identifier: GO:0140939
Synonyms: histone H4 methylase activity; histone H4 methylation
Parent terms: is a histone methyltransferase activity
Child terms with annotated genes: histone H4K20 methyltransferase activity (4); histone H4R3 methyltransferase activity (1); histone H4K12 methyltransferase activity (1)
